# protein maturation by protein folding (GO:0022417)

Organism: Drosophila melanogaster
Source: FlyEnrichr library GO Biological Process GeneRIF Predicted zscore
Set type: genes predicted for the term from their co-expression with genes already linked to it

Genes (15):
aurB, Bub3, CSN6, eIF3e, HDAC3, IntS14, mora, Prp19, Rae1, Septin2, Su(var)205, thoc5, tsr, U2af50, YL-1
